Organism: Homo sapiens
Source: miEAA, miRTarBase mature

microRNAs (23):
- hsa-miR-1228-3p
- hsa-miR-1234-3p
- hsa-miR-125a-3p
- hsa-miR-155-5p
- hsa-miR-191-5p
- hsa-miR-26b-5p
- hsa-miR-3663-5p
- hsa-miR-371a-5p
- hsa-miR-371b-5p
- hsa-miR-372-5p
- hsa-miR-373-5p
- hsa-miR-378a-5p
- hsa-miR-3934-5p
- hsa-miR-616-5p
- hsa-miR-640
- hsa-miR-6747-3p
- hsa-miR-6778-3p
- hsa-miR-6790-3p
- hsa-miR-6821-3p
- hsa-miR-6843-3p
- hsa-miR-6848-3p
- hsa-miR-7107-5p
- hsa-miR-764

microRNA set: DCUN1D2
